# GCGACCC

Organism: Rattus norvegicus
Source: miEAA, miRBase Seed family mature

microRNAs (1):
- rno-miR-551b-3p
